Organism: Saccharomyces cerevisiae S288C
Source: Alliance of Genome Resources disease annotations
Evidence codes: IEA electronic annotation

Associated genes (1):
- RCK2 (serine/threonine protein kinase RCK2): implicated via orthology, IEA based on CAMK2G (Hsa)

Disease: autosomal dominant intellectual developmental disorder 59
An autosomal dominant intellectual developmental disorder that has material basis in heterozygous mutation in the CAMK2G gene on chromosome 10q22.
Identifier: DOID:0061033
Synonyms: autosomal dominant mental retardation 59; intellectual developmental disorder 59; MRD59
Parent terms: is a autosomal dominant intellectual developmental disorder
